# HDDC2

Organism: Homo sapiens
Source: miEAA, miRTarBase mature

microRNAs (25):
- hsa-miR-103a-3p
- hsa-miR-107
- hsa-miR-122-5p
- hsa-miR-1266-5p
- hsa-miR-1303
- hsa-miR-24-3p
- hsa-miR-32-3p
- hsa-miR-3664-3p
- hsa-miR-3944-5p
- hsa-miR-4284
- hsa-miR-4433a-3p
- hsa-miR-4433b-3p
- hsa-miR-4474-3p
- hsa-miR-4518
- hsa-miR-4693-3p
- hsa-miR-4700-3p
- hsa-miR-4768-3p
- hsa-miR-504-3p
- hsa-miR-574-5p
- hsa-miR-644a
- hsa-miR-6758-5p
- hsa-miR-6856-5p
- hsa-miR-7151-3p
- hsa-miR-877-3p
- hsa-miR-93-5p
